Organism: Homo sapiens
Source: Probes & Drugs

Targets (8):
- ADRA2C (adrenoceptor alpha 2C): agonist
- ADRA2A (adrenoceptor alpha 2A): agonist
- ADRA2B (adrenoceptor alpha 2B): agonist
- ADRB3 (adrenoceptor beta 3): antagonist
- ADRB1 (adrenoceptor beta 1): antagonist
- KCNJ1 (potassium inwardly rectifying channel subfamily J member 1): inhibitor
- ADRB2 (adrenoceptor beta 2): antagonist
- SLC6A2 (solute carrier family 6 member 2): substrate; drug target

Compound: BETHANIDINE
